# orotic aciduria

Organism: Homo sapiens
Source: Rat Genome Database disease ontology annotations
Evidence codes: EXP inferred from experiment; IAGP association of genotype and phenotype

A pyrimidine metabolic disorder that is characterized by an excessive secretion of orotic acid in urine.

Genes annotated directly (2):
- ASS1 (argininosuccinate synthase 1): IAGP from ClinVar PMID:35433176
- UMPS (uridine monophosphate synthetase): EXP from CTD; IAGP from ClinVar; IAGP from OMIM; 4 more

Identifier: DOID:0050833
Synonyms: hereditary orotic aciduria; hereditary orotic aciduria, type 1; OPRT AND ODC DEFICIENCY; Orotate phosphoribosyltransferase and omp decarboxylase deficiency; OROTATE PHOSPHORIBOSYLTRANSFERASE AND OROTIDYLIC DECARBOXYLASE DEFICIENCY; Oroticaciduria 1
Parent terms: is a pyrimidine metabolic disorder; is a purine-pyrimidine metabolic disorder
